Factor: PHF5A (PHD finger protein 5A) (part 3 of 3)
Species: Homo sapiens
Database: GTRD 20.06
Method: at least one ChIP-seq meta-cluster of the factor in the promoter, -1000 to +100 bp from the transcription start site

Bound genes, continued:
SLC22A7 BMF ACSM3 ENSG00000223398 ZNF25 A2M GMEB2 AC015917.2 ENSG00000256969 SUCLA2-AS1 NUDCD2 CTSH MCM2 ENSG00000257252 PATL1-DT RPLP2 GAK YARS1 VPS35L PDSS1 C1QTNF8 EPB41L5 WRAP53 ANKRD39 SIL1
SHBG AP001432.1 ARHGAP24 TMEM70 FRA10AC1 NDUFAF1 SEC62 PARK7 MIR4672 C12orf57 AL139246.5 ZNF781 CTIF LOC105376060 DPM2 AC092143.2 LINC01140 ENSG00000141979 KDELR1 ARK2N NUP205 INTS7 SNORA71D BNIP3L LEMD2
PEX11A ZNF580 ENSG00000279253 ANKS6 AP2A2 NOL11 POP5 B3GAT3 ENSG00000279747 STK32B FMNL3 AC126696.1 ESD METTL25B DNPEP RAB30 AC017100.1 PAAF1 NOC4L AGAP2-AS1 DZIP3 CARHSP1 NFKBIL1 ENSG00000230091 NSD2
STX17 KRAS ENSG00000256925 ZMYM5 AC004832.4 LYSMD1 ENSG00000231988 MTSS2 LRP6 LMTK2 MIR3153 FAM32A ZNF19 DENND3 CD7 MZT1 ITGB2 AC010997.3 VPS33B SAMD3 SUPT20H ZNF674-AS1 SEC24C PINX1 TTI2
DDX11-AS1 CTU2 AC254633.1 ZNF138 SLC12A6 MARK3 TTC7A RELCH AC123595.2 MYBBP1A SERPINA6 RBMS3-AS3 ATP2B1 PSMD14-DT ARRB2 RGL1 BCAT2 AGTR1 PHC3 FSD1L HTATSF1 SOCS4 ENSG00000279063 UFM1 PEX14
IREB2 GGCX PABIR2 CPQ IL22RA1 TEX2 USP39 MIR616 SIRT6 RFK DBIL5P KCND3 CTCF PFKFB3-AS1 ENSG00000269139 ZNF213 LINC01558 AP4M1 ENSG00000252211 HERC2P2 U8 HDAC4 WDR55 CEP128 MAGEF1
TTC39B AC093503.1 STK17A TMEM165 AL050320.1 BFSP1 TAFA4 RB1-DT ENSG00000271741 UBR2 EXO5 AC010907.2 FBXW9 MICOS10-DT P4HB RPS27L NLK PARP11 P3H2-AS1 ENSG00000267532 ELOA-AS1 AC090844.2 MIR4437 ZFAS1 MOCS3
SLC6A12 DENND1C MAPK6-DT ENOPH1 NISCH MYL6 CLDN24 MED12L ZG16B URGCP TTF1 GALK2 CAPZA2 CHTOP ACAA2 NDUFS2 MOGS ADNP LINC01270 MLLT1 COMMD2 AKAP19 RPL21P42 MIR5708 GOSR1
UCK1 USP37 DDX27 SENP2 ZNF775-AS1 COA3 VPS52 ENSG00000261575 CCDC24 LINC00910 ABCC6 CCDC13 SAR1B KNG1 AC245014.3 PFKFB2 HAUS5-DT ZFAND1 SLC39A8 CCDC107 ATG4A SAMD10 HIST1H3B CA2 RANBP1
ENSG00000253603 ENSG00000233108 HLF LBHD1 HMGB1 KDM5C AC008440.3 SMOC1 ENSG00000272556 SALL2 AL449266.1 DNAJC14 LMTK1 UBAP2L PAQR9-AS1 RETREG3 LMO1 ENSG00000255507 NCOA7 TRIM50 GINM1 NDUFAF2 ENSG00000269859 GDE1 TTC28
SNX18 ZER1 DDX23 TUBB2B DICER1-AS1 ITGB1-DT TRA2B TIPIN TEDC1 LRFN2 ENTPD6 ATOSA DCAF8 ENSG00000261717 NR2C2 SPACA5 ADIPOR2 GEMIN4 VTRNA1-2 HGD DDR1 FICD SOX13 AP003068.1 NDUFA13
MVD AC145285.2 EXOG RAC1 RAB13 RHOBTB3 AC128709.3 FSAF1 NEK7 MIR4522 RFC5 ENSG00000282827 ENSG00000279742 OLFM1 SCAND1 ANKHD1 TIMM23B DMKN DIP2C ECI1 ADGRG6 LOC122526780 PBRM1 ENSG00000269590 MINDY1
NR3C1 LINC02323 RAF1 DGKZ MNS1 SEC13 ELP3 FAM111A ENSG00000235790 CRCP SAMD11 H2BC5 LOC102723364 SULT1A2 ZNF304 ZNRF3-AS1 SLC44A4 USP5 CDR2 SLC33A1 YIPF6 AURKB SOX5 MTMR12 PXN-AS1
WHSC1L2P MFSD8 ENSG00000257489 PPP4R3A ENSG00000260285 MYL5 NAGS POC1A UBAP1 PGAM1 ASIC1 LMNB1 AC022511.1 FOXL1 COMMD4 THYN1 PSMD9 TTC14 ENSG00000273259 TRMT10C RNU6-982P RPL26 GPKOW TUBGCP6 RN7SKP175
THAP4 KIF22 PC ARRDC3 PPIG AC124861.1 STX6 NAMPT-AS1 SPATA17 SRSF4 YWHAEP7 AGK-DT PLA2G4F COIL NUDT17 NSA2 TAF1D ENSG00000271538 HEG1 SNORA74C-1 NSD3 LOC124900372 SELENOOLP CEP295 PPP1R14B-AS1
AGBL2 CCDC57 MHENCR OR7E14P BCRP2 LINC01770 LSP1P4 DDB2 DUT MAPK14 SLC16A5 SEC22A AC133552.5 FKTN-AS1 FAM3B ENSG00000251445 ENSG00000260735 ENSG00000214796 ENSG00000232445 ENSG00000227573 MAP3K8 TMEM167B-DT BLOC1S2 GNG7 ZFPL1
GFOD3P ATP1B1 ZCCHC2 AGRN TNRC18 GCLC RCOR2 PPP4R3B FUT6 AC092944.1 TTC14-DT FBXO22 FOXA1 CAPG SUGP2 GOLGA8A ATP13A2 RNF20 PLXNA3 THG1L RABGAP1L AP000347.2 ENSG00000249262 CHFR NAT1
SUGT1P3 ZNF607 MPHOSPH10 KIF2C CSRNP2 MTUS1-DT LRRC20 KIF20B ENSG00000255139 TNK2 FBXL4 BLOC1S6 FAAP100 ATP6V0E2 ASL UBXN2B ZNF775 KRI1 RBM18 ELF1 SMAD4 UNC5CL CMTM4 EXOC3L1 ENSG00000238287
RNU1-38P COMMD6 NECAB3 ACADSB TSPAN6 CKAP2-DT RSBN1 SNORD45C LDLR SZT2 ITGAL UTP6 RAB26 LIN54 RETREG2 AC138932.5 MRPL21 DEDD2 PODXL2 TSPAN13 MRPS25 HLA-E CHI3L2 PIP4K2B AC068831.6
ATXN1 PABPN1 SNRNP70 SNORA48 CFAP65-AS1 CMTM8 TRPC7 KLHDC10 MTHFD2 MIPEPP3 TSEN34 RANBP6 HADHA CHRNB2 PCYOX1 SURF4 ENSG00000215878 LCMT2 AC134682.1 SERTAD3 DORIP1 UTRN PBX1-AS1 RPS18 NDUFA2
COA1 DEPDC1 HDLBP MRPL28 NHLRC1 CABP1-DT EIF1AD SLC2A11 ADGRF3 GPS2 MORN5 NAT8 GNMT GUSBP11 ZNF615 ACAD9 ENSG00000279840 LENG8-AS1 RSPH14 WDR53 BAIAP2 IMPA2 FLJ30679 ATE1 KAT2B
SNX30 METTL25 DTYMK CDV3 ENSG00000262879 MYG1 DNAJB14 EIF2AK3-DT DIPK1A MRTO4 RNF185 FAM120AOS RNF19A NGEF ENSG00000224311 PRKCG ENSG00000261514 NCKAP5L AC116036.2 TJP3 LOC124901582 RABGEF1 CPSF4 H1-9P IGHMBP2
INKA1 EIF4A2 ADD1 ENSG00000204860 ENSG00000249898 TCIM PGAM5 IL1R1 IZUMO4 LGR4 CHAC2 TBK1 AL137802.2 MIR7973-1 FAM117A CCDC30 BAZ2B ATP5MC2 B3GLCT CSTPP1 AGFG2 ENSG00000277967 TLX2 ZNF641 SPHK1
GATB AIF1 SMPDL3B ENSG00000228293 EEIG2 SUSD6 DTNB QNG1 RAB3IL1 PIP4P1 PDCL3 MTREX HSPH1 MAHAC PPARA CISD1 CEP192 RSAD1 ACTA2 ZBTB34 AC133550.3 CIZ1 RYK PGLS AP4S1
GNG5 ADA VGF FBXL2 CEP57L1 ZNF213-AS1 LSG1 SLC33A2 MIR4665 SVOP RPRD1B MAT2A LINC02280 KLC1 POLR3E SEMA3G DCP1A ATF6-DT YJU2B PIP5K1B SEC14L5 AC007250.1 ELOA N4BP2L1 RIPK1
AC040914.1 INHBE RPL22 TACC1 RPAP1 RAPGEFL1 ZNF692-DT AKAP3 EIF4E2 SPAG1 RNF169 ENSG00000224277 HIST1H3C ABLIM1 ALDH1L1-AS2 ENSG00000213999 CFAP57 TFPT ABCA3 RNF214 COPS6 SNORD42B GTF3C3 ZNF423 STC2
LOC105371240 HLCS DNTTIP1 TMEM91 SVBP INPP1 DNASE1 RN7SKP152 SNRNP25 NIP7 AFF1 SOS2 SNU13 TPM2 TMEM120A ENSG00000145979 ZBTB24 ENSG00000166272 ENSG00000237073 ERP44 SYS1 TFG BPHL MLNR DLX2-DT
ZNF417 QKI DSCAML1 ENSG00000164053 ENSG00000258527 YOD1 SCARB2 CFAP96 ENSG00000230570 ZNG1A CAPNS1 TMLHE RALGPS2 HAVCR1 RGS14 H2BC8 DCUN1D3 TTC41P SLC2A14 FERMT1 RPL35AP17 RPP40 RNH1 SRFBP1 ZNF629
AKR1C3 CCDC38 ST6GAL1 NEURL4 ANKMY1 ANKRD1 ENSG00000280186 LAS1L HSD17B7 RUVBL1 ATP5PO AMN1-AS1 KLB ABCD4 FAM86B3P UBQLN4 PCBD2 SLC66A3 PDIA4 ARHGAP26 DDAH2 CP CNNM3 AL354892.2 GLOD4
CLEC16A DMTF1-AS1 UBASH3B PLS3 KAT5 ESCO1 UQCC6 SLC6A4 SH2B3 AC021242.3 MORC2-AS1 VPS37B TPD52 TTC13 TRNP1 GLYR1 ENSG00000280607 SLTM EPS15-AS1 TBL1X PON2 AC010976.1 OXA1L-DT PTGES3L-AARSD1 RGS7
RPL27A MYO9B CNOT10 AMOTL2 INKA2 ENSG00000217801 ITGB4 CFAP276 ENSG00000225969 NCOR1 TMCC1 TXNL4A ENSG00000254348 IDI2-AS1 TRGV7 CRK PITPNM1 LTBP1 ATL1 ZBTB43 LINC01143 AL357314.1 RNU2-63P TAPBP RPL9P32
HAGHL FRG1 PLEKHG4 ZNHIT1 C8orf76 WTAP LYAR PPWD1 ENSG00000256591 OPRL1 CCNT1 PPP3CB CCDC159 PLPP5 MIR3976HG BLACAT1 SHROOM1 USP54 SLC38A11 ZNF548 COX7A2L IGF2BP1 ATG10 UBE2V1 DICER1
EMP3 HRCT1 BICD2 G6PD ESR2 IGF2BP3 NUFIP2 CD72 IMPA1 GOLGA1 POLR1B TMEM208 BIRC5 RBPJ EXTL3-AS1 INSIG2 MCM4 DCAF12 ZBTB1 ERH TMEM230 RAB11FIP4 PDE8A POLR3C WNT10A
PEX6 EIF4EBP1 YBX1 ENSG00000279886 AC009720.1 IQGAP2 MLH1 CDK2 UBR5 AC005786.2 SLC2A4 CNOT7 MAK CDS2 TNFRSF13C C20orf96 NPTX1 BCLAF1 ENSG00000228956 COG5 STPG3 PFDN1 ENSG00000279983 LOC124904072 CD2BP2
RAB35-AS1 CLDN12 ENSG00000272994 SUB1 LARS2 SPAG16 CDYL-AS1 ZNF408 ENSG00000240050 ZNF148 DNAJC5 GTF2IP12 TRMT1 F5 ITPKA AC109597.2 COLGALT1 MAML3 MIR641 BAZ2B-AS1 KRT7 ARHGEF40 FNTA LRRD1 CLCC1
NOL12 AC010319.5 HCG9 AP001972.4 GXYLT1 COPE MTRF1 EGFL8 EHHADH KDM3B RANBP3 MORN4 AAK1 CCDC149 ASXL2 BCAN-AS2 PRKCH NBPF12 LINC02522 RFC1 ZBTB25 AL353771.1 MED9 IQCH FRG1BP
USP22 ZFP36L1 PSMG3 ADGRA3P1 ENSG00000251079 SUCLG1 SLC25A4 AL356310.1 SRD5A3 POMK MAPT ENSG00000258591 MTA2 HSP90AB1 ANXA2R TRMT61B HSPA8 G6PC1 FBXO36 LINC02724 ZNF689 DUSP5 LOC101927993 IER5L DYNC2LI1
DAD1 OAF DCUN1D2 AL591222.1 GET1 ZNF468 MIR3131 RRN3 STAG2 CDKN1A EPAS1 NCOA6 HCCAT5 DAPK3 FASN GTPBP2 ZNRD2 MIR5707 RPL9P14 AC092140.1 SLAIN2 DGCR2 C2CD2 ZNF608 TRIM69
RRAGC-DT BTG2-DT TMEM254 SNX24 RHOBTB2-AS1 ANAPC16 ENSG00000275406 ANKLE2 FMR1 PTGER1 DGKA ZNF174 FCHSD1 KCTD21-AS1 GLTPD2 UBOX5 DDX17 SNX30-DT PSMC1 ZNF692 ENSG00000231160 ZNF623 SEC1P GTF3C2 AL356652.1
MLX ZNF674 CYP4F3 RN7SL688P ACE2-DT KDM5B CAPRIN2 PDLIM1 ENSG00000259827 ENSG00000236053 MIR302A MGRN1 RPA2 HNRNPAB RASSF4 RPL6 PLGRKT ENSG00000266904 HM13 RBCK1 ACTMAP SCNN1G AC012358.3 CAMK1 ANKRD46
MATCAP2 NIPSNAP1 FIGNL1 COL19A1 TRIQK UBE3D PSMB3 MMP15 SAT2 SRP68 PPP5D1P ZFP90 TOR4A ENSG00000260669 ATP23 ENSG00000282206 EMC4 KEAP1 SLC3A2 FAM193A TEN1 HERPUD1 CACTIN ENSG00000279691 NEK10
SLC41A3 SLC22A8 RPS28 SRSF10 AL133396.2 ENSG00000176912 ENSG00000250362 MIPEP ACSM2A TSKU STIM2-AS1 OXLD1 TMEM238 MED23 GJB1 ARMC8 ENSG00000272752 RPRD2 DUS4L ATXN7L3 GTF2IRD1 ENSG00000256262 EEF1A1P23 LARGE1-AS1 CDK13
LZTS2 DNAJA3 MIR320A GLO1 PAXBP1 TMED3 ENSG00000223734 ZNF431 AFM EFCAB13 ZNF514 CCDC25 TSPEAR-AS1 ZNF599 TRMU CABP1 STXBP6 HOXA6 PGAP2 DNAAF3 MDH2 CDK5RAP1 TVP23B MIR3189 DNAAF5
ENSG00000243243 ENSG00000225442 PLPP6 HNRNPD EFTUD2 CCL16 ENSG00000204709 PDPR TDRD10 SLC9A1 PREX1 MON1A PLAAT5 SCN2A ENSG00000225808 AL365356.4 DNAJC7 ZNF613 ENSG00000261067 ENSG00000229582 PPIAP68 CPD ZNF658 NADK ZNF442
DHRS2 ENSG00000257379 EMC3 PAFAH1B3 ZNF773 GALT KRABD5 NIPAL1 MIB2 AC018521.2 AQP3 ATAD5 ARSD VAMP8 MSL2 LOC729732 UBQLN2 ZNF286B EXD2 COG3 SIGMAR1 ZNF57 MORN2 PCBP1-AS1 LOC100420879
CDKAL1 ANKRD23 VESTAR SRCIN1 GPN3 MEA1 CALR3 AC009133.2 FNBP4 AKR1C1 OTX1 ASGR2 DHX16 BRD1 NRDC CCDC77 BCDIN3D TGFBR3L ENSG00000279140 FAM222B ENSG00000280046 SPIN4 ZNF594 DGAT1 ENSG00000203321
PMS1 EPN1 TMEM200A ZMAT3 TNNI3 STAT3 ERN1 THOC6 RMDN1 MAPK8IP2 RPS7 MRPS31 NOLC1 ENSG00000236107 CST5 WFDC3 ENSG00000227634 KCTD8 LINC01322 BX323046.1 AC136618.1 TRABD G6PC3 IGFL4 LSS
HMGN4 MNAT1 PJA2 ADPRS LOC101927468 CREBRF ZNF570 ESYT1 NUP43 ELOVL2 AL035427.1 ATP5MC1 ENSG00000272192 ARMC7 CENPW ENSG00000258017 LOC124903852 CCSER2 IFT81 LINC00620 DNAJB1 HSPD1 CNPY4 EML4 RBM15-AS1
ZNF333 RNA5SP21 LIG4 RWDD4 TENM3 REV1 PIP5KL1 PCMTD1 LIN9 ENSG00000225138 AP1G1 SSR2 SNORA81 LOC100128362 EFCAB10 HTD2 ZNF286A PARP1 TMTC2 RRP8 RCC1 ENSG00000227543 CCDC192 METTL21A AL020996.1
FAM76B YIPF2 MIA3 MALAT1 ENSG00000164616 NUPR1 AP1S2 UVSSA GGA2 ENSG00000279613 METRN LRP3 MTCH1 SEC14L1 ENSG00000232874 E2F8 RASGRF1 MPP1 TTC4 AC025287.2 MPZL1 KDM2B RCAN2 EIF4G2 VCF1
SORD ENSG00000224467 CDPF1 SULF2 RHOJ RPL38 RNFT2 ENSG00000272259 HEY2-AS1 MYH7B DGAT2 STAT2 PPIA DNAJA2 ITGB5 MAPDA GABRE ZNF784 ENSG00000280916 AC245140.2 SLCO2A1 AOC3 ACSL1 ZKSCAN8 GRIPAP1
CMBL PHKB NCKAP1 ZNF638 EIF4G3 POLR2L ENSG00000230952 AC004771.3 BORCS5 GDF15 SNORD25 ENSG00000283321 LINC01890 NDUFB4 PSME2 MYCBP2 HEYL CACYBP TMEM101 HSBP1 GRAMD4 SH3BP1 SAP30L ENSG00000256028 ENSG00000270607
CYBA INTS6-AS1 PGLS-DT PGM3 SLC35B4 DSP-AS1 MRPS10 SVIL SNORA14B SPATA13 ZNF585A ERBB3 AC092120.1 RHEBL1 ENSG00000205794 STK33 HNF1A TLK1 IST1 DCTN6-DT WDR33 MBNL3 FKTN LHFPL5 TUT1
SLC1A4 WDR11 ENSG00000273155 MYOF PRKAR2A-AS1 AKAP8 SACK1G TACO1 ANLN NDUFV3 MYL12B AC120024.1 ODC1 AL450992.1 SNHG33 MPV17L BNIP1 ZMYND8 TFF3 ENSG00000235084 APBB2 C17orf113 ZNF2 CFAP221 MIR22HG
AC124276.1 ENSG00000261071 FKBP8 ETFA C2orf72 ENSG00000276470 NANOS2 USP20 RFC2 FAM133B ENSG00000230530 LAMTOR3 TCERG1 IMP4 BRIX1 LINC01116 RPS10 DNAAF11 TENT5A LINC01144 USP7-AS1 PPM1D ZNF106 NPHP1 ZGPAT
LOC102724023 AC017002.1 BCYRN1 Z99572.1 ERI1 ENSG00000228839 UGCG KLF11 ZNF56P ZNF318 ENSG00000282870 HAUS6 ENSG00000230641 ENSG00000233044 CEP95 UBL4A WWP2 EIF2S2 FTCDNL1 CACNB1 ZNF691-DT RSL1D1 TRAPPC12 CIB4 MAP3K11
PCSK5 NEMP1 RAP2C-AS1 MCPH1-DT DAP-DT HS1BP3-IT1 INAFM1 RGPD8 PABPC1L RAB30-DT CEP170B CPVL SYNDIG1L EEF1G DLGAP4-AS1 TRIP4 PGBD2 RNASE4 SNORD43 GSK3A AGPAT1 INTS11 JSRP1 NEURL1B AC093248.1
RALGAPB PLS1 RN7SL382P ENSG00000270136 ENSG00000271714 SYVN1 RSRP1 SLC22A4 PEX39 PFKFB4 ENSG00000172014 ENSG00000272663 SLC35E2B ENSG00000253390 BBS7-DT RBPMS GID4 ZNF554 PHLDA3 EXOSC2 RBBP8 LMBR1L CDC42SE2 MIR449C LYRM1
TMEM231 RN7SKP193 TMEM203 KHDRBS1 ERCC8 ARMCX3 ALDH1A2 AP2B1 OAZ1 TRMT10A SDR42E2 SPINT2 DNAAF9 AKAP9 SNORC ZSCAN32 HNRNPLL BRF2 USPL1 IL17RB LINC00242 RB1 GPATCH2 AL161938.1 EIF2B5
ENSG00000248503 NR2F6 RAB5A OTOP2 UGP2 MBD3 HBP1 ENSG00000229167 FEZF1 AC009133.4 TENT4A BMP1 SCAANT1 ENSG00000230690 ABCC6P2 ARNT NAGPA CSNK1G3 IL17RA FN3KRP CDADC1 LIMD1 LOC124900400 NEU1 FLOT1
C1RL-AS1 SAPCD1 LINC02210-CRHR1 TRAK2 ENSG00000269038 USP48 SNX1 AATBC AC137630.3 SMO TBX15 FAM227B PCDHB9 SLC19A1 SIAH2 ZNF567 MAMDC4 SUN2 GBA1LP LHX3 CGRRF1 POC5 WDR20 SLC6A6 HNRNPUL2-BSCL2
ZNF770 PATZ1 SNRPD3 GSDMD UBR3 ATXN2L MIRLET7I KIFC3 ENSG00000260209 LTBP2 LOC124900476 CDKL3 LINC02985 HAUS5 TMEM216 CAPZB ZSWIM4 ZNF680 SULT1A1 HOXA4 IGDCC4 CILK1 PIPOX ASAP1 ENSG00000215110
MAP2K1 PTK7 CREB3L4 MLST8 LOXL3 PLCXD2 IDH2 GRK2 DENND5A SEC23A GRK4 P3H3 DDI2 RTRAF MYRFL PLA2G1B DNAJB9 CEP164 NACC1 CCZ1 PLEKHH3 EFHD1 PSMD7-DT GINS2 EMILIN2
ZNF714 NDUFV1-DT AP003119.3 PRLHR TGIF1 FRAS1 BHLHE40 ZNF579 AC005972.3 BMS1 ABCA17P NOTCH2P1 SIPA1L1-AS1 AC051619.8 FLJ33534 DPP9 COMMD1 ENSG00000259251 CCL27 FBXO41 DRC8 ENSG00000261487 HILPDA-AS1 ENSG00000265888 ENSG00000260420
TATDN2 TMBIM6 AC004839.2 CHPT1 CCDC174 WNK4 AC105105.2 ENSG00000257878 MASP2 PRKAR2A ENSG00000259826 MSANTD4 DCAKD MYO3B-AS1 JPX MRPL30 TRAPPC9 PVRIG RNU1-6P NIN ZNF225 PRICKLE1 ABCC10 COPS2 ENSG00000231703
GATM SMARCC1 RPN1 CLN6 DHRS12 TBC1D19 ENSG00000150526 NDUFS3 MYO15B SWAP70 NPAT TUSC2 CCDC74BP1 ENSG00000267477 LOC124904890 RMDN3 KDM4D ZNF879 PIDD1 AL157400.3 SHQ1 KRT18 ENSG00000259943 BPIFB2 SLC35E3
IFT74 TTC1 ARL6IP5 MIR4531 BRD7 ENSG00000280367 C2orf68 IGF2BP2 PPFIBP2 AC010761.2 TMEM25 CPB2 TMEM201 ENSG00000249069 BAZ1B RNF166 EXO1 PDZD7 CUL4A ZBTB5 MOK RUSF1 HARS1 UGT2B11-AS1 ELMOD2
TRIT1 ELL MAP3K12 DLX6 POFUT2 LIAT1 RNASET2 DUS1L RBMX LUCAT1 ENSG00000186854 RETSAT PRSS12 ZNG1B ENSG00000258253 BAP1 LIG3 SNAPIN ENGASE FRS3 ZFX-AS1 AL731684.1 SYS1-DBNDD2 C1GALT1C1 EP400
ARFGEF1 TMEM86B ZNF529 NOL4L TMEM114 ENSG00000237888 C4BPA ENSG00000259354 CCAR1 NFIC RN7SL2 VSNL1 RHOT2 ODAD1 ASXL1 GGT7 POTEF FYCO1 FANCE PPP2R5E PPARD BRD3OS DIP2A LRRC40 ENSG00000258082
BORCS8 STRBP ZBTB9 GNAI2 SOX9 CNOT6L RPL4 SLC45A4 HNRNPH2 CPSF1P2 UBE2M ENSG00000267396 MIR3154 INO80C ENSG00000215483 ONECUT2 AHCY FAM227A LYPD5 PARN GHDC SOX2-OT HK2-DT DNAH10 KANK4
C5orf63 CASD1 ENSG00000271855 SLX4 LOC124907725 TRAF6 ENSG00000281490 EIF3H SRM ELOVL5 FBN3 PNP SMIM12 NUFIP1 PPP1R9A ZSWIM1 CCDC59 UQCRB LOC124902629 HELLS AC012313.7 ENSG00000176124 GAN UPF3B UBE2E3
DHX15 PBX3 MAU2 TMEM183A UBE2O SLC25A11 TTC19 RPL13 DDX31 LGALS8-AS1 PARM1 CPE CSNK2B ZNF30 BORA SREBF1 AC106874.1 SAP18 SMIM26 ENSG00000237166 UTP23 ZNF445 SDHAF2 LUC7L MAP3K10
TCTN3 PYY SUCLA2 MYNN AGAP1 FNDC3A INPPL1 RNU6-883P RPL15 RWDD3 EHD2 ENSG00000256377 TTC6 USP21 VTRNA1-1 NLRP1 TMEM184A MVP INO80E REXO1 ACOX2 CDH15 LOC105369728 SFI1 TNFSF10
CPSF1 REL-DT AP002761.4 EIF3F AFAP1L1 APP-DT AC007405.3 AAMP SNX2 DCTN5 ACTN2 DNAH11 LRRFIP1 ENSG00000272721 MIR302C ZNF160 RIDA INTS12 IFI35 CWC22 ALCAM SLC23A1 TNRC6B NUCLEOLIN ENSG00000115239
LINC01549 ARAP1 GRM2 AC016735.1 TNFAIP2 RNF216 PRR7 ENSG00000223745 SCG3 SRP72 BTBD9 VAC14 TRIP10 POLM HNRNPA2B1 PYCR1 ARHGEF2-AS1 HEXA-AS1 DPH3 PURG ENSG00000228624 ALG1L1P GINS4 AL034548.1 SLC14A1
FNDC3B CST9 EPB41 H3P41 HCFC2 ENTPD2 DTX3L RP9P ZAP70 KIZ SZRD1 EGOT ABCA4 AC127024.4 CDK1 AL121894.2 HDAC10 SPOCD1 PADI2 NRL ENSG00000280161 CGN KIAA0586 RNASE8 LMNB1-DT
AC092171.4 CBX5 HM13-IT1 VASN BLTP2 NUP50 CES2 SPTLC3 MACROD1 ANXA11 AC064807.3 MINK1 ENSG00000242337 TBC1D5 CDC5L ENSG00000139323 ENSG00000279806 SH3BGR CTSV TXNL4B ZNF343 MIR367 MEN1 H3-3B RAB11FIP5
PCDHB16 C5orf24 HAPLN1 RPL21P25 PTPRM ZDHHC18 PXMP2 MTRFR UBP1 AC019131.1 STK25 CDR2L NOS3 NOMO3 AL008733.1 INF2 RO60 SLC9A3-OT1 ZNF319 SNORA21B MIR4795 ENSG00000237499 RNU6-323P COBLL1 BTBD18
TSACC PLEKHM3 AC097641.2 H2AX SKAP2 DNAJB6 ELMOD3 XAB2 ENSG00000256632 IFT70B TBC1D20 STXBP1 PPP2R2A SCO1 DCAF15 SLC37A4 UXS1 BIK TRIM26 ZNF251 RBM22 ACSL3 SACK1H MACF1 WDR91
ARHGAP27 ARHGAP29 MARS2 ZBED5-AS1 UQCC5 TTLL1 C1orf105 DDIT4 SRRT SLC18B1 NMRAL1 LRRC8D ZNF416 RAB5IF BAMBI PPP1R35 APOBEC3D ENSG00000227702 RPL10 ENSG00000236307 TCP11L2 PAM16 CTU1 POLR3D FBXO25
ADAM9 SELENOH SLC38A2 NAGLU RNU2-17P BRD9 LHX9 ACAA1 MRPL2 ARFGEF2 MIR429 ENSG00000230185 PDCD10 ENSG00000269533 FHL2 DGKH BTG2 RNU6-1057P CENPU TMEM245 HERC3 ZNF426 CDK2AP1 CHCHD10 AL355001.2
TIPE2 ZNF792 ENSG00000235354 ZFR2 HADHB TBL1XR1 SLC25A38 POLR1F ARL2-SNX15 MIR3178 ENSG00000246334 TUBG1 INPP5K AC133919.2 PRELID2 ENSG00000260537 MIR3190 ENSG00000257767 CPEB4 ZNF266 TRADD TRUB1 SDHAF4 BICD1 PRKAR1B-AS1
RRM2B LINC01600 MYDGF LIME1 SP110 TOPBP1 TOMM22 PPIE CCDC191 FASTKD1 KAT2A ERGIC3 ENSG00000259347 ZNF724 WNK1 SLC5A6 MICU2 ENSG00000100101 ENSG00000261348 CCNA2 LINC00667 MRTFA VWC2L FNDC10 RNF139-DT
CASK NGLY1 GUSBP5 VASP ENSG00000279708 MPDU1-AS1 NAIF1 ENSG00000260430 USP31 IL5 RPL24 RNF113A AC242988.1 TVP23C RAPH1 TOR1A RPS19BP1 TMEM98 TASOR2 FNBP1 SLC16A3 AL390195.1 STAG3L5P CTNNBL1 SNAP25-AS1
GNPTG PARPBP AL031123.2 POLR2G GNAL USP49 ENSG00000267334 A1BG ENSG00000267084 COQ10B ENSG00000197536 ENSG00000263934 KLF6 HIRIP3 ALG11 CIRBP GTF2H1 SDF2L1 RN7SL698P IPO7 ENSG00000259160 CLDN6 NPEPPS STOML1 SLC25A24
FAM135B PLEKHA1 TMCC2 CDK8 PRRT2 ARSF CTDSP1 ADAM11 ENSG00000237265 AC009403.2 AC008434.1 CATSPERD RNVU1-27 GATA4 TMEM134 CCP110 BMPR2 MMD ENSG00000278953 LRRC75B PHF10 ITGAV TNS2 FBXO6 MTX2
XBP1 NUP58 RANBP10 SNORD12B TSNARE1 NRN1L SNAPC3 TRIM74 U2SURP PEX16 PTMA CD80 CTNND1 RIN2 MYBPC2 LINC02458 AC016027.1 AC073046.1 ITFG2 ENSG00000280028 ENSG00000280032 CHD6 ENSG00000237301 DNAJA2-DT GPER1
GOLM2 ENSG00000236591 MIEF1 CASZ1 RHCE PTPN9 LARP4 AC099329.1 FBXO21 GEMIN7 AC079305.1 YWHAH ABHD14B TRAF2 PHF11 TRAPPC5 PIGU S100A13 NVL ENSG00000280671 ENSG00000228933 EIF6 NBPF11 LHPP TTLL4
DUS3L DNAJC13 ERF PSMD4 VLDLR TANGO6 CEBPA-DT ENSG00000230084 AC111182.1 CORO7-PAM16 PLPBP LOC102723305 CCNF ENSG00000203761 AC006449.6 PURB GLI4 PRDX2 SERPINA7 AP005137.2 NT5DC3 ENSG00000259235 LSAMP RALGAPA2 ENSG00000225650
EDF1 SNRPG RAB14 TNFAIP3 LOC124909425 KANTR LRIG1 PRICKLE3 ZNF33A RFFL SDHAF3 DIRC3 SENP6 TSPAN10 CDK6-AS1 AC007638.1 CXCL2 ENSG00000256164 COL9A2 ENSG00000240790 CFAP20 PPP1R26 FAM135A KDM4B C5AR2
UBALD1 WIPF2 UBXN8 SMARCA4 KIAA1958 SPATA4 TFCP2 SSRP1 SDHC OST4 ENSG00000198106 KSR1 MGAT4B DHX8 CTBP1 ID3 DNAAF19 ORMDL2 TMC8 KCNQ2 LEFTY1 GSTM4 SORBS3 EXD1 RPUSD4
ENSG00000232065 RPL22L1 LOC124900322 CDK4 EIF2D CPNE1 PSMD10 LRG1 OCEL1 BUD13-DT C18orf54 VPS41 RBM39 ENSG00000159216 MT-TP HSF2 KYAT3 PRPF4 ENSG00000279879 MIR199B EIF1AY AL163953.1 ZFHX3-AS1 CEBPB SNORD15A
EDAR ASB6 ENSG00000227198 NFRKB FAF1 KPNB1 EFCAB7 LEMD3 VDR LINC01909 TNRC6C METTL15 ERCC6L2-AS1 AMZ2P1 IDH3B TMT1B ZNF622 DNAJC25 NEDD8 GLI1 AC100778.3 SOX2 UBE2H ENSG00000245322 ZFYVE1
AC010198.1 LOC124905119 RAI14 GAB1 SUSD3 MAGED2 MMAB ENSG00000260342 CORO6 CIAO3 ENSG00000274605 DHCR7-DT BAALC DENND5B-AS1 ENSG00000269961 ENSG00000264070 PTMS CD46 MAPKAPK5-AS1 ENSG00000229539 SUMF2 CDK2AP2 UNC45A AC022146.2 ATXN3
SERPINA3 ATF7IP RWDD1 FSIP1 ATIC ATP9B HAGH AMN1 ATOH8 ENSG00000266969 CDCA8 GBX2-AS1 GGNBP2 ZNF776 MGAT1 ENSG00000267676 IFI30 VPS13D RNU5E-1 PEX3 PLEKHB1 ZNF621 RNF13 LOC105369147 MIR4521
IFT57 RNF7 ESS2 LYST LOC105372146 FDX2 PDZD9 TMEM212 ACBD4 SNAI1 DDX39B WDR38 AKTIP NUP35 TBC1D15 UEVLD KLHL21 AHSG TMEM150A FOXN2 MATN1 PRKCE DUSP11 ENSG00000279692 TMBIM1
KIF3B NLRX1 UBE2B GRB14 WDR36 PSMC3IP AC078883.2 CASP4 DOK4 H2BC3 PRKCA TOMM40L TMEM131L FAN1 WARS2-AS1 SEPTIN7P1 TAF1C FRG1-DT RNF111 RPS6KB2 SLC5A4-AS1 PPARG AGXT CRBN BARHL1
NUP153 ZNF587 KARS1 ZNF574 BBX AJAP1 RPL11 NFKB2 AC007637.1 MAF1 PSMA4 SUGP1 POLR2J3-UPK3BL2 AC134312.6 ZNG1F C1orf122 NDUFB6 ZNF350 VLDLR-AS1 GMCL1 DDX5 PKD1L2 RABL2A ENSG00000203804 ENSG00000225880
TP53BP2 STIM1 GCDH ENSG00000248740 POLR2J4 VPS35 MCM7 MRPL17 MFSD12 LRRC8C TMF1 APPBP2 TTYH1 TTC31 ALKBH2 AL355303.1 COX15 AC134772.1 RMRP OSER1 ENSG00000229143 PRR5 ENSG00000181222 TRIM39 DNAJC18
ACBD5 GPR35 LRRC37A5P LOC102724159 AC110769.2 PITX1 ATP6V1B1-AS1 KBTBD7 ACSF3 DTD1 AL157813.1 B4GALT4 HSD17B4 PDE2A-AS1 RMI1 TMEM121 B9D1 BET1L DFFA AC009961.1 VPS4A IPO4 TIAL1 MTSS1 WWC2-AS2
DLG3 DTNBP1 UBE2G1 SPRED2 APOLD1 AGMAT PMPCA PHTF2 KCTD17 SLC25A26 LINC00485 POLR1H RNASE11 TUT4 GAD1 ENSG00000278773 KCTD5 TMEM120B ENSG00000266202 PRR18 HDDC3 EIF4A1 PPAN TYMS AKR1D1
NDUFV2-AS1 ENSG00000253633 LONP2 KRTAP5-5 SDAD1 TMEM123 RBM27 MRPS14 CAPN2 LINC01990 SLC36A1 KANSL1 ALB ENSG00000233098 LPIN3 KIAA2013 PDCD5 TRAP1 SPINK4 SPATS2L AC084871.1 C19orf25 CSPP1 LNPEP PHPT1
LY6G5C AC025283.2 FAM117B SNTB2 RTKN USP28 IRGQ SMU1 RNF10 TECPR1 ATAD2 AC026202.3 CCDC137 VPS33B-DT HEXIM1 SPRING1 RNF215 AC010327.5 PCDHB10 NKTR RGL2 AL118558.3 TUBB PCNT MIR210HG
GPBP1L1 MRM2 SDCCAG8 DIP2C-AS1 PALM3 RNU12 AGO2 REPS1 PDE4D NOMO2 ENSG00000280893 ENSG00000260927 INTS1 SNAP47 RNU6-2 FZD1 ENSG00000242073 AC099508.1 TRMT2A ENSG00000280987 ENSG00000233492 RIOK2 STK16 IMP3 LMO7
XRCC5 BRWD1 SNORD17 NHERF1 LINC-PINT PRORSD1P CLPB CHD8 CFAP410 LIMK1 CACNA1A MIR7155 KCNJ11 KIFC1 WDR24 DCTN6 PPP2R5C ATP1A1-AS1 CALM1 ENSG00000269749 EEF1AKMT1 ACIN1 NRXN3 AHCYL1 RPS29
UBL7-DT ENSG00000260702 UVRAG PNKP IQCE PRDX6 CSNK1G1 ALDH2 ENSG00000231187 ZNF524 LIF-AS2 RPL23AP70 MIR5093 HPS4 HBEGF STAG3L3 KIAA0753 ENSG00000259641 ARF5 DOT1L CRIP3 MIR618 NOP53 ANKRD6 ARL6IP1
UBE2C ENSG00000269755 MAT1A COX7C USB1 KCTD21 ENSG00000280151 FAT1 ZNF256 MUS81 CHN2 AGPS-DT AMDHD2 RPS20P28 MSL1 NUDT1 GFUS LINC02008 ENSG00000261439 MIR548AL BCL2L2 WDR83OS ELL2 ATP6V1B2 GLA
SMAD3 C9orf78 ENSG00000230157 CCDC78 MEGF8 MAP3K2-DT AL138831.2 ZFYVE21 ENSG00000260101 NPC1L1 EED PPCDC MSRB1 PSMA7 RPL23AP21 PDZK1 NEPRO-AS1 BECN1 ENSG00000220949 NDUFV1 PRDM4 RUFY3 ENSG00000225336 RDH10-AS1 STKLD1
TXNDC17 TMEM30A-DT NLN TNFRSF1A MRPS30-DT ZSCAN20 DIABLO DALRD3 CYB561D1 AC021549.1 CACNA2D4 RPL39 EEA1 PAFAH1B1 RNF167 ENSG00000267385 HSF2BP HCG27 VRK1 ENSG00000224086 TP53 OGG1 GPX2 STARD10 PSEN2
ROBO3 FITM2 KMT2C ENSG00000272931 MAD1L1 LUC7L2 XRCC3 PAOX ARID2 PLSCR1 SPATA20 CFL1P1 CBLB ENSG00000176933 EOGT MOCS1 LINC02166 HCG20 MAMSTR ENSG00000140650 GRPEL1 PRIMPOL CLDN15 ZNF749 CEMIP2
ENSG00000279122 ENSG00000186301 DMGDH ENSG00000130703 CYP27A1 B4GAT1-DT CERS2 TGOLN2 POGLUT1 LRRC57 TPH2 AP4B1 ADRA1D ERAL1 MMP14 SLC7A11 ARRDC3-AS1 ADGRA2 ENSG00000262801 ENSG00000254554 H4C12 ZIC2 DACT3 POLH ENSG00000256206
ZFYVE27 NCBP2AS2 RPS6KA1 ILF3-DT CDC42P1 CHCHD2 KLHDC3 ENSG00000271918 KCNK12 LOC124900209 ACO2 ACSS1 PROC EFHD2 LINC00869 NTAN1 ENSG00000182912 TRIM41 ENSG00000264527 ARHGEF28 GPI TNPO2 ENSG00000282804 MAPK3 ATP6V1G2-DDX39B
CFLAR-AS1 BMI1 PUSL1 TTC36-AS1 AL354861.3 PRRG1 LOC107984851 TNFRSF10D ATP6V1C1 ISL2 PPP2R3C ENSG00000249378 CLCN6 EXD3 UBE2K XRCC1 PPA2 CCPG1 STK4-DT CLUL1 SLCO4A1-AS1 POLR2H ENSG00000262481 DNAJC28 UTS2B
VILL YPEL5 KTI12 LENG1 AL031848.2 STRN3 SCARNA2 PIGO GTF3C2-AS2 RBM5 SSTR5 DNASE1L1 BTAF1 CRY2 ZNF529-AS1 PPP1R14B RPS14 SHF PRKRA EIF2B3 ARHGEF2 ENSG00000197182 RND1 FAM187A ENSG00000162840
MOB4 PTP4A1 CCAR2 PRPH AC124067.4 JTB ZDHHC7 ITGA2B FYN SLC25A39 TAF3 ARL5B PACSIN2 PIK3R3 TMEM272 TNFRSF25 ANKIB1 AC004584.1 BRSK1 AL136301.1 NR2E1 FHIT ARHGEF17 MLF2 MFF
DDX25 ENSG00000167807 NCOA3 ENSG00000274269 TAS1R1 ENSG00000260498 PIGG LOC105374308 ERICH1 LZTR1 FGFR1 MLLT10 AC099541.1 MRRF TARID TNNT1 MCRIP1 EDRF1-DT THTPA FGA HSD17B6 ZC3H3 ITGB3BP ORMDL3 MYOM1
AARSD1 FDPS ILK DYNC1I2 ENSG00000181135 ZNF878 LRP12 SIGIRR UGT2A3 TLCD3B RANBP2 FAU ENSG00000260404 VKORC1 ANKRD2 ENSG00000267002 TAF2 ADRM1 CFAP206 ZHX3 RCHY1 PSMA2P3 SEPTIN10 VAMP1 ANKRA2
TIMM9 COL21A1 ASB1 AC233992.3 ACYP2 NFATC2IP C3orf38 PEBP1 ITIH2 CUEDC2 ZFX ENSG00000119812 RTF1 ENSG00000227790 DNAH14 FAM13A PPP3CA-DT NAF1 FAM107B LAMTOR5 TMEM87A RGS12 ENSG00000177337 LINC03009 AC009097.4
CSNK2A2 NOP10 EHMT1 SAYSD1 DISC1 ZNF329 ZNF321P TUBB3 PACSIN3 TDRKH-AS1 LINC02366 NRDE2 TET3 OSCP1 CSTF3-DT TNRC6C-AS1 LRRC47 UBE2I-AS1 AL139124.1 CDKN2AIP IGFALS GLT8D2 GRIK4 BLOC1S1 KAT8
ENSG00000279488 KCNIP2-AS1 MYBPC1 ENSG00000279212 UBQLN1 SSU72-AS1 ZSCAN16 ZFYVE28 ABITRAM C1S EPCIP-AS1 ECT2 LSM5 MRPS2 LPCAT4 ELF3 ENSG00000231304 ENSG00000275198 MAP2K2 ENSG00000249960 AC093627.3 FUS MYO1C CLIC1 ABT1
AP5M1 AGGF1 C3orf36 YPEL3 AC010997.5 SP140L ENSG00000224321 EXOSC7 C1orf56 RAB7A ENSG00000271040 EIF4A3 SETD3 GPR137 CUL3 PML AC011445.2 AL139807.1 CNDP2 ENSG00000267570 TRMT44 TAFA2 HCRTR1 ARSK SLC39A14
PKD1P6 MIA2 C12orf60 RRP36 RHBG POLR2F CHGA LINC02579 KDSR RHBDF2 GPR146 AC007601.2 ENSG00000269303 HSBP1L1 S100A11 LATS2 KANSL3 ST7L FOSB ZDHHC1 ENSG00000264148 RNU7-1 CCDC22 ZBTB40 ZFHX2
LOC642474 AC021491.4 MOB3A CCDC110 AC017104.3 ECI2 RPL23 PDXP-DT AC009812.1 ABTB3 NUS1 PSMC4 ENSG00000255508 NDEL1 SLC24A1 HASPIN CTB-30L5.1 DNAJB2 ENSG00000213946 LRRC51 ARV1 MRPL47 YPEL3-DT SLC35C1 TSNAXIP1
RDH10 AAGAB ARHGEF16 ANKS4B TMEM266 SDK2 PKIG AP001160.3 ZSCAN31 ZNF687 LRIG3-DT PLXNB3 ENSG00000229291 CCDC144CP CSTA TMEM41B TNFRSF14 PPARGC1A KPNA7 MIR4530 FCHSD2 RNPS1 FBLL1 EIF2AK1 AC126773.6
RPL28 HEATR5A-DT C1orf52 ACSL6-AS1 ZNF550 AC008269.2 FOXJ3 NOL7 NAE1 LINC01293 XYLT2 ENSG00000181741 PRRT1 NDUFB10 PRR15 RNF103 AKT2 ZMIZ1-AS1 SLC29A3 B4GAT1 ERC1 ADGRL1-AS1 ENSG00000064489 AL357127.1 SEC61A1
DARS1 ENSG00000280277 ENSG00000256950 SGPL1 H2BC15 ENSG00000278952 ALG1L9P SF3A3 AC021594.2 FOXP1 BCKDK SMARCD2 IL17RD NPRL3 WBP1 KCTD10 ENSG00000253320 AHNAK MBD1 ZFP37 VPS53 ENSG00000238279 PFN1 AC005972.1 ENSG00000254610
CRIP2 ACOT8 IKZF4 AASS AC104534.1 BAD WWOX FAM86HP PSMG1 PMS2CL COL22A1 ENSG00000235645 ENSG00000259132 ZCCHC9 FBXL13 SARS2 FBXO4 KLHL27 UQCC4 CCDC85A POR CDIPTOSP SPATA2L MPHOSPH9 SPIN3
LAMTOR5-AS1 NFIA MIR4317 MRM3 SDC1 THRAP3 TBL2 HSPB9 UBE2S TBC1D12 RNU6ATAC ENSG00000225975 DNAJC25-GNG10 ENSG00000273297 PIGK CEP20 AF129408.1 DGCR8 SNAPC4 ZNF484 FUZ COPS4 ATAD2B SNX16 CES1
PDE2A ZNF296 MRPS17 AC013546.1 ARHGAP18 CDC16 SKIL MDC1 ENSG00000234688 LARP1 COG8 AC078962.3 IFT54 POM121L2 SOCS3-DT KCNC3 SEC22C FBLN1 TM9SF4 ENSG00000275645 HOMEZ RFXANK ENSG00000231822 PLEKHH1 PIM1
VPS29 FAM174A-DT EEF1AKMT3 CARNMT1 ENSG00000226048 TTC21B SEPTIN7P13 GTF3C5 NDUFS5 ENSG00000279650 PCYT1A TPI1 MIR6833 ICAM1 TACR1-AS1 UQCC3 METTL6 AL161772.1 KIAA0513 DPY19L4 ENSG00000243024 COCH USP7 ENSG00000267168 ITIH3
G2E3 STK11IP MASP1 CORO7 SH3D19 RORA EDA TRIM52 AC243585.2 POLR1G ZNF212 C2orf42 AASDH C4orf46 LOC101929657 MIS12 SNHG17 NEK1 SASH1 KTN1-AS1 TM2D2 ACTG1P25 ENSG00000255145 IFIH1 LINC01511
MCM8 TGFA ADSS2 E2F6 PABPC1 KCNAB2 ENSG00000261574 HJV AGFG1 MXD4 BRMS1 PRR14 ENSG00000265257 WDTC1 RAD51C B4GALT7 CCR1 ENSG00000277653
